Gene set: hsa-miR-191
Species: Homo sapiens
Database: Harmonizome dataset TargetScan Predicted Nonconserved microRNA Targets
Link: http://www.targetscan.org/cgi-bin/targetscan/vert_70/targetscan.cgi?mirg=hsa-miR-191
Set type: microRNA
Association: target gene-microRNA associations predicted using nonconserved miRNA seed sequences
Measurement: association by computational motif search

Genes (66):
- DDHD1 (DDHD domain containing 1)
- ZCCHC8 (zinc finger CCHC-type containing 8)
- ORC3 (origin recognition complex subunit 3)
- MAPK9 (mitogen-activated protein kinase 9)
- TMEM70 (transmembrane protein 70)
- ASTE1 (asteroid structure-specific endonuclease 1)
- TAF5 (TATA-box binding protein associated factor 5)
- RPS20 (ribosomal protein S20)
- SPO11 (SPO11 initiator of meiotic double strand breaks)
- DCTN4 (dynactin subunit 4)
- HLTF (helicase like transcription factor)
- ERBB4 (erb-b2 receptor tyrosine kinase 4)
- PAN2 (poly(A) specific ribonuclease subunit PAN2)
- B4GALT6 (beta-1,4-galactosyltransferase 6)
- PGM2L1 (phosphoglucomutase 2 like 1)
- DBT (dihydrolipoamide branched chain transacylase E2)
- YBX3 (Y-box binding protein 3)
- ZBTB2 (zinc finger and BTB domain containing 2)
- ASCC1 (activating signal cointegrator 1 complex subunit 1)
- BICD2 (BICD cargo adaptor 2)
- HOXD8 (homeobox D8)
- PCSK9 (proprotein convertase subtilisin/kexin type 9)
- CMTR2 (cap methyltransferase 2)
- MAGEH1 (MAGE family member H1)
- WDFY1 (WD repeat and FYVE domain containing 1)
- CRKL (CRK like proto-oncogene, adaptor protein)
- ASTN2 (astrotactin 2)
- GEN1 (GEN1 structure-specific endonuclease)
- BMPR2 (bone morphogenetic protein receptor type 2)
- ARHGAP39 (Rho GTPase activating protein 39)
- F5 (coagulation factor V)
- MDM4 (MDM4 regulator of p53)
- MORF4L2 (mortality factor 4 like 2)
- CAMSAP2 (calmodulin regulated spectrin associated protein family member 2)
- NCOR1 (nuclear receptor corepressor 1)
- FAM78A (family with sequence similarity 78 member A)
- CREBBP (CREB binding lysine acetyltransferase)
- SLC39A13 (solute carrier family 39 member 13)
- NPAT (nuclear protein, coactivator of histone transcription)
- SIDT2 (SID1 transmembrane family member 2)
- DTD2 (D-aminoacyl-tRNA deacylase 2)
- COPS4 (COP9 signalosome subunit 4)
- TCTN3 (tectonic family member 3)
- ADCK1 (aarF domain containing kinase 1)
- SKIDA1 (SKI/DACH domain containing 1)
- TSPAN13 (tetraspanin 13)
- MACROD2 (mono-ADP ribosylhydrolase 2)
- ZNF154 (zinc finger protein 154)
- PWWP2A (PWWP domain containing 2A)
- EGR1 (early growth response 1)
- HARS1 (histidyl-tRNA synthetase 1)
- MCUR1 (mitochondrial calcium uniporter regulator 1)
- ATP6V1D (ATPase H+ transporting V1 subunit D)
- RNF216 (ring finger protein 216)
- TIMP2 (TIMP metallopeptidase inhibitor 2)
- CEP20 (centrosomal protein 20)
- MISP (mitotic spindle positioning)
- DDX6 (DEAD-box helicase 6)
- MFAP3 (microfibril associated protein 3)
- EHHADH (enoyl-CoA hydratase and 3-hydroxyacyl CoA dehydrogenase)
- TBK1 (TANK binding kinase 1)
- GPHRA (golgi pH regulator A)
- NOTCH2 (notch receptor 2)
- DIABLO (diablo IAP-binding mitochondrial protein)
- SAFB (scaffold attachment factor B)
- CEP164 (centrosomal protein 164)
